RNA interference (GO:0016246)
Caenorhabditis elegans, WormEnrichr library GO Biological Process AutoRIF

Set type: genes linked to the term through PubMed papers that mention both

Genes (198):
aak-2, ace-1, ace-2, ace-3, act-4, act-5, age-1, agef-1, ain-1, ain-2, akt-1, alkb-8, atf-7, bed-3, bli-1, brap-2, brc-1, C34F6.1, cdc-25.2, cdc-42, cdk-1, ced-1, ced-10, ced-2, ced-5,
chup-1, clec-160, cnc-2, comt-4, ctl-3, cul-2, cyb-3, cyd-1, cyl-1, daao-1, daf-1, daf-11, daf-15, daf-16, daf-2, daf-22, dbl-1, dhcr-24, dkf-1, dmd-3, dnj-11, dnj-19, dop-3, dpy-18, dpy-28,
dpy-7, drh-1, drh-3, eat-3, eel-1, egl-45, ego-1, ekl-1, elt-2, elt-3, emb-4, epg-7, eri-1, erm-1, ets-4, F46C5.9, fath-1, fbf-2, flcn-1, flp-2, flp-21, fzo-1, gcn-2, glh-1, glod-4,
glr-1, goa-1, grh-1, hbl-1, him-3, him-6, hlh-30, hmp-2, hpl-1, hpl-2, hrde-1, hsp-16.2, htp-3, ifb-1, ifg-1, impt-1, ins-18, ins-23, ins-7, inx-1, isp-1, jun-1, kin-10, let-363, let-711,
lgg-1, lig-4, lin-32, lin-40, lin-41, lmp-2, lpr-5, lrr-1, mab-10, mab-3, mdt-15, mev-1, mgl-2, misc-1, mlt-2, mlt-3, mlt-4, mlt-7, morc-1, mpk-1, mrp-1, mtl-1, mut-16, nekl-2, nekl-3,
nep-4, nhr-25, nlg-1, nlp-12, nlp-3, nlp-30, npr-12, nrde-1, nrde-2, nrde-3, nrde-4, nrx-1, nsy-1, nud-2, odr-3, pas-4, pash-1, pdr-1, pgp-12, pgp-4, pgrn-1, phy-2, pkc-3, pld-1, pmk-1,
pyr-1, R148.3, rab-35, rab-5, rde-4, rme-4, rnst-2, rpm-1, rpt-6, rrf-1, rrf-3, sdz-24, sec-8, sek-1, sem-5, set-1, set-16, set-2, sfa-1, sid-1, sid-3, sir-2.1, skn-1, slc-25A37, sma-1,
smo-1, sna-1, sna-2, sod-3, spc-1, sqst-1, sta-1, tax-2, tax-4, tbc-10, tbc-16, ubxn-3, ufd-1, unc-22, unc-3, unc-70, wago-4, wapl-1, wee-1.3, wts-1, xpf-1, Y39G8C.2, Y94H6A.7
